Compound: BzATP
Species: Homo sapiens
Database: Probes & Drugs

Targets (6):
- P2RX3 (purinergic receptor P2X 3): agonist
- ENPP1 (ectonucleotide pyrophosphatase/phosphodiesterase 1): biochemical pActivity 5.3; cellular pActivity 5.18
- P2RY11 (purinergic receptor P2Y11): agonist; biochemical pActivity 5.05
- P2RX7 (purinergic receptor P2X 7): agonist; biochemical pActivity 5.33
- P2RX1 (purinergic receptor P2X 1): agonist
- P2RX4 (purinergic receptor P2X 4): agonist
